# dermatan

Organism: Homo sapiens
Source: Harmonizome dataset GeneRIF Biological Term Annotations
Set type: biological term
Association: gene-biological term associations from literature-supported statements describing functions of genes
Measurement: association by literature curation

A mucopolysaccharide consisting of repeating beta-(1->4)-linked L-iduronyl-(beta1->3)-N-acetyl-D-galactosamine units. (Chemical Entities of Biological Interest Ontology, CHEBI_4439)

Genes (14):
- SELL (selectin L)
- DSE (dermatan sulfate epimerase)
- CFH (complement factor H)
- CD44 (CD44 molecule (IN blood group))
- SFTPD (surfactant protein D)
- CHST11 (carbohydrate sulfotransferase 11)
- FGF7 (fibroblast growth factor 7)
- DCN (decorin)
- CXCL8 (C-X-C motif chemokine ligand 8)
- CHST12 (carbohydrate sulfotransferase 12)
- SERPIND1 (serpin family D member 1)
- CHST14 (carbohydrate sulfotransferase 14)
- IL4 (interleukin 4)
- SERPINF1 (serpin family F member 1)
